Organism: Saccharomyces cerevisiae S288C
Source: Alliance of Genome Resources disease annotations
Evidence codes: IEA electronic annotation

Associated genes (1):
- MCM2 (MCM DNA helicase complex subunit MCM2): implicated via orthology, IEA based on MCM2 (Hsa)

Disease: autosomal dominant nonsyndromic deafness 70
An autosomal dominant nonsyndromic deafness that has material basis in mutation in the MCM2 gene on chromosome 3q21.
Identifier: DOID:0110592
Synonyms: autosomal dominant deafness 70; AUTOSOMAL DOMINANT NONSYNDROMIC HEARING LOSS 70; DEAFNESS, AUTOSOMAL DOMINANT 70; DFNA70; MCM2-related condition
Parent terms: is a autosomal dominant nonsyndromic deafness
